Curated Gene Ontology annotations of one organism (part 2 of 5)
Evidence codes: EXP inferred from experiment; IC inferred by curator; IDA direct assay; IEP expression pattern; IMP mutant phenotype; IPI physical interaction; ISS sequence or structural similarity; NAS non-traceable author statement; TAS traceable author statement

pore complex (cellular component, GO:0046930)
- BAX: part of, ISS

postsynaptic density (cellular component, GO:0014069)
- CRIPT: located in, ISS
- SIGMAR1: located in, ISS

postsynaptic density membrane (cellular component, GO:0098839)
- SIGMAR1: located in, ISS
- CACNA1C: located in, ISS

postsynaptic membrane (cellular component, GO:0045211)
- Trpv1: located in, ISS
- HTR3A: located in, ISS

potassium channel complex (cellular component, GO:0034705)
- KCNK1: part of, ISS

presynapse (cellular component, GO:0098793)
- HTR2A: located in, ISS

presynaptic active zone (cellular component, GO:0048786)
- DAO: located in, ISS

protein-containing complex (cellular component, GO:0032991)
- CRTAP (Cartilage-associated protein): part of, ISS
- PPIB (Peptidyl-prolyl cis-trans isomerase): part of, ISS
- ACTB: part of, ISS
- SOD1: part of, ISS

proton-transporting ATP synthase complex (cellular component, GO:0045259)
- MT-ATP8 (ATP synthase F(0) complex subunit 8): part of, ISS

recycling endosome (cellular component, GO:0055037)
- BACE1: located in, ISS
- KCNK1: located in, ISS
- APP: located in, ISS
- CLCN3: located in, ISS

recycling endosome membrane (cellular component, GO:0055038)
- CFTR: located in, ISS

ripoptosome (cellular component, GO:0097342)
- FADD (FAS-associated death domain protein): part of, ISS

sarcolemma (cellular component, GO:0042383)
- ACTN1: located in, ISS
- SLC8A1: located in, IDA (part of regular ventricular cardiac myocyte) PMID:1514597
- NOS1AP: located in, IDA (part of regular ventricular cardiac myocyte) PMID:18337493
- CACNA1C: located in, ISS

sarcoplasmic reticulum (cellular component, GO:0016529)
- CMYA5: located in, IDA PMID:28740084
- FSD2: located in, IDA PMID:28740084

secretory granule lumen (cellular component, GO:0034774)
- GRP: located in, ISS

signaling receptor complex (cellular component, GO:0043235)
- RAMP2: part of, ISS
- ADRB3 (Beta-3 adrenergic receptor): part of, ISS
- FSHR: part of, ISS
- Adrb2: part of, ISS

small-subunit processome (cellular component, GO:0032040)
- RPS27A (Ubiquitin-ribosomal protein eS31 fusion protein): part of, ISS

smooth muscle dense body (cellular component, GO:0030486)
- ACTN1: located in, ISS

sodium channel complex (cellular component, GO:0034706)
- SCNN1A: part of, ISS

sperm flagellum (cellular component, GO:0036126)
- TEKT3: located in, ISS

sperm principal piece (cellular component, GO:0097228)
- SCNN1A: located in, ISS

spindle midzone (cellular component, GO:0051233)
- PKP4: located in, ISS
- BIRC5: located in, IDA PMID:20727954

spindle pole (cellular component, GO:0000922)
- PKP4: located in, ISS

stress fiber (cellular component, GO:0001725)
- ACTN1: located in, ISS

symbiont cell surface (cellular component, GO:0106139)
- C3: is active in, ISS
- C4: is active in, ISS

synapse (cellular component, GO:0045202)
- SLC6A4: located in, ISS
- RAC1: located in, ISS

synaptic membrane (cellular component, GO:0097060)
- KCNK1: located in, ISS

synaptic vesicle membrane (cellular component, GO:0030672)
- HTR3A: located in, IDA PMID:9463477

terminal web (cellular component, GO:1990357)
- ACTN1: located in, ISS

trans-Golgi network (cellular component, GO:0005802)
- BACE1: located in, ISS
- GRN: located in, ISS

very-low-density lipoprotein particle (cellular component, GO:0034361)
- APOE: part of, ISS

vesicle (cellular component, GO:0031982)
- GRN: located in, ISS

vesicle membrane (cellular component, GO:0012506)
- ACP3: located in, ISS (part of growth cone; part of spinal cord; part of sensory neuron of dorsal root ganglion; part of pain receptor cell)
- CLCN3: located in, ISS

voltage-gated potassium channel complex (cellular component, GO:0008076)
- KCNE1: colocalizes with, ISS
- Kcne2: colocalizes with, ISS

zonula adherens (cellular component, GO:0005915)
- ACTN1: located in, ISS

zymogen granule membrane (cellular component, GO:0042589)
- PNLIPRP2: located in, ISS

(3S)-3-hydroxyacyl-CoA dehydrogenase (NAD+) activity (molecular function, GO:0003857)
- EHHADH: enables, ISS

1-alkyl-2-acetylglycerophosphocholine esterase activity (molecular function, GO:0003847)
- PLA2G7: enables, ISS

13-lipoxin reductase activity (molecular function, GO:0036185)
- Ptgr1: enables, ISS

15-hydroxyprostaglandin dehydrogenase (NAD+) activity (molecular function, GO:0016404)
- HPGD (15-hydroxyprostaglandin dehydrogenase [NAD(+)]): enables, ISS

15-oxoprostaglandin 13-reductase [NAD(P)+] activity (molecular function, GO:0047522)
- Ptgr1: enables, IDA PMID:11733004

2 iron, 2 sulfur cluster binding (molecular function, GO:0051537)
- AOX1: enables, ISS
- AOX2: enables, ISS
- AOX4: enables, ISS

2-alkenal reductase (NADPH) activity (molecular function, GO:0035798)
- Ptgr1: enables, ISS

3',5'-cGMP-stimulated cyclic-nucleotide phosphodiesterase activity (molecular function, GO:0004118)
- PDE11A (Phosphodiesterase): enables, ISS
- PDE2A: enables, ISS

3',5'-cyclic-AMP phosphodiesterase activity (molecular function, GO:0004115)
- PDE4A (3',5'-cyclic-AMP phosphodiesterase 4A): enables, ISS
- PDE2A: enables, ISS

3',5'-cyclic-GMP phosphodiesterase activity (molecular function, GO:0047555)
- PDE2A: enables, ISS

3-hydroxyacyl-CoA dehydratase activity (molecular function, GO:0018812)
- EHHADH: enables, ISS

5'-nucleotidase activity (molecular function, GO:0008253)
- ACP3: enables, ISS

5-hydroxy-L-tryptophan decarboxylase activity (molecular function, GO:0036467)
- DDC (Aromatic-L-amino-acid decarboxylase): enables, ISS

A2-type glycerophospholipase activity (molecular function, GO:0004623)
- PLA2G2A: enables, ISS
- PLA2G7: enables, ISS
- PLA2G1B: enables, ISS
- PLB1: enables, ISS

ATP binding (molecular function, GO:0005524)
- Trpv1: enables, ISS
- P2RY1: enables, ISS
- ILK: enables, ISS

ATP hydrolysis activity (molecular function, GO:0016887)
- CFTR: enables, ISS
- ACTB: enables, ISS
- DDX6: enables, ISS

ATP-dependent DNA/DNA annealing activity (molecular function, GO:0036310)
- TP53: enables, ISS

BH3 domain binding (molecular function, GO:0051434)
- BAX: enables, ISS

BMP receptor binding (molecular function, GO:0070700)
- BMP2: enables, ISS

C-8 sterol isomerase activity (molecular function, GO:0000247)
- EBP: enables, ISS

C5L2 anaphylatoxin chemotactic receptor binding (molecular function, GO:0031715)
- C3: enables, ISS

D-amino-acid oxidase activity (molecular function, GO:0003884)
- DAO: enables, ISS

DNA binding (molecular function, GO:0003677)
- TP53: enables, ISS
- PPARGC1A: enables, ISS
- HMGB2: enables, ISS
- APP: enables, ISS

DNA binding, bending (molecular function, GO:0008301)
- H0WAS6 (High mobility group protein B1): enables, ISS
- HMGB2: enables, ISS

DNA-binding transcription activator activity, RNA polymerase II-specific (molecular function, GO:0001228)
- P2RX2: enables, ISS

DNA-binding transcription factor activity (molecular function, GO:0003700)
- NR3C1: enables, ISS

DNA-binding transcription factor activity, RNA polymerase II-specific (molecular function, GO:0000981)
- TP53: enables, ISS

DNA-binding transcription factor binding (molecular function, GO:0140297)
- EIF4E: enables, ISS

DNA-directed RNA polymerase activity (molecular function, GO:0003899)
- CRCP: enables, ISS

FAD binding (molecular function, GO:0071949)
- AGPS: enables, IDA PMID:23112191; enables, IMP PMID:10692424

G protein activity (molecular function, GO:0003925)
- ADRB3: enables, ISS

G protein-coupled ADP receptor activity (molecular function, GO:0001621)
- P2RY1: enables, ISS

G protein-coupled ATP receptor activity (molecular function, GO:0045031)
- P2RY1: enables, IMP PMID:18048695

G protein-coupled opioid receptor activity (molecular function, GO:0004985)
- OPRK1: enables, ISS

G protein-coupled receptor activity (molecular function, GO:0004930)
- OPRM1: enables, ISS
- OPRL1: enables, ISS

G protein-coupled receptor binding (molecular function, GO:0001664)
- GNAI1: enables, ISS

G protein-coupled serotonin receptor activity (molecular function, GO:0004993)
- HTR1F: enables, ISS
- HTR1B: enables, ISS
- HTR7: enables, ISS
- 5HT1E: enables, ISS
- HTR4: enables, ISS
- HTR1D: enables, ISS
- A3RL34: enables, ISS

G-protein alpha-subunit binding (molecular function, GO:0001965)
- OPRM1: enables, ISS
- A3RL34: enables, ISS

GABA-A receptor activity (molecular function, GO:0004890)
- HTR3A: enables, IDA PMID:9463477

GDP binding (molecular function, GO:0019003)
- GNAI3: enables, ISS
- GNAI1: enables, ISS

GPI anchor binding (molecular function, GO:0034235)
- Thy-1: enables, ISS

GTP binding (molecular function, GO:0005525)
- RAC1: enables, ISS
- GNAI1: enables, ISS

GTPase activator activity (molecular function, GO:0005096)
- A3RL34: enables, ISS
- Thy-1: enables, ISS

GTPase activity (molecular function, GO:0003924)
- GNAI2: enables, ISS
- RAC2 (Ras-related C3 botulinum toxin substrate 2): enables, ISS
- GNAI3: enables, ISS
- RAC1: enables, ISS
- GNAI1: enables, ISS
- NRAS (GTPase NRas): enables, ISS

Hsp70 protein binding (molecular function, GO:0030544)
- CYP1A1: enables, ISS

Hsp90 protein binding (molecular function, GO:0051879)
- CYP1A1: enables, ISS

IgA binding (molecular function, GO:0019862)
- O70160: enables, ISS

IgE binding (molecular function, GO:0019863)
- P83507 (Major urinary protein): enables, IDA PMID:11972481

IgE receptor activity (molecular function, GO:0019767)
- Fcgr3a: enables, ISS

IgG receptor activity (molecular function, GO:0019770)
- Fcgr3a: enables, ISS

L-ascorbate:sodium symporter activity (molecular function, GO:0008520)
- Q8VHR7: enables, ISS

L-ascorbic acid transmembrane transporter activity (molecular function, GO:0015229)
- Q8VHR7: enables, ISS

L-dopa decarboxylase activity (molecular function, GO:0036468)
- DDC: enables, ISS

L-xylulose reductase (NADPH) activity (molecular function, GO:0050038)
- DCXR: enables, IDA PMID:11882650

N,N-dimethylaniline monooxygenase activity (molecular function, GO:0004499)
- FMO5: enables, EXP PMID:7872795
- FMO3: enables, EXP PMID:2369122

N-(long-chain-acyl)ethanolamine deacylase activity (molecular function, GO:0047412)
- NAAA: enables, ISS

N-acylneuraminate cytidylyltransferase activity (molecular function, GO:0008781)
- CMAS (N-acylneuraminate cytidylyltransferase): enables, ISS

N-acylsphingosine amidohydrolase activity (molecular function, GO:0017040)
- NAAA: enables, ISS

NAD binding (molecular function, GO:0051287)
- HPGD: enables, ISS

NAD(P)H oxidase H2O2-forming activity (molecular function, GO:0016174)
- FMO5: enables, ISS

NAD+ binding (molecular function, GO:0070403)
- HPGD: enables, ISS

NADH binding (molecular function, GO:0070404)
- CRYZ: NOT enables, ISS

NADH dehydrogenase (quinone) (non-electrogenic) activity (molecular function, GO:0050136)
- NQO1 (NAD(P)H dehydrogenase [quinone] 1): enables, ISS

NADPH binding (molecular function, GO:0070402)
- CRYZ: enables, ISS

NADPH dehydrogenase (quinone) activity (molecular function, GO:0008753)
- NQO1: enables, ISS

PDZ domain binding (molecular function, GO:0030165)
- CRIPT: enables, ISS
- CLCN3: enables, ISS

RNA polymerase II cis-regulatory region sequence-specific DNA binding (molecular function, GO:0000978)
- TP53: enables, ISS
- NRF1: enables, ISS

acetaldehyde dehydrogenase (NAD+) activity (molecular function, GO:0140087)
- ALDH2: enables, ISS

acid phosphatase activity (molecular function, GO:0003993)
- ACP3: enables, ISS

actin filament binding (molecular function, GO:0051015)
- SLC6A4: enables, ISS

acyl-CoA oxidase activity (molecular function, GO:0003997)
- ACOX1: enables, ISS

acylphosphatase activity (molecular function, GO:0003998)
- ACYP2 (Acylphosphatase-2): enables, ISS

adenylylsulfate kinase activity (molecular function, GO:0004020)
- PAPSS1 (Bifunctional 3'-phosphoadenosine 5'-phosphosulfate synthase 1): enables, ISS

albendazole monooxygenase activity (molecular function, GO:0047638)
- FMO3: enables, ISS

aldehyde oxidase activity (molecular function, GO:0004031)
- AOX1: enables, ISS
- AOX2: enables, ISS
- AOX4: enables, ISS

alkylglycerone-phosphate synthase activity (molecular function, GO:0008609)
- AGPS: enables, IDA PMID:9989261; enables, IDA PMID:8399344; enables, IDA PMID:23112191

all-trans-retinyl-palmitate hydrolase, all-trans-retinol forming activity (molecular function, GO:0047376)
- PNLIP: enables, ISS

alpha-actinin binding (molecular function, GO:0051393)
- ACTN1: enables, ISS

alpha-mannosidase activity (molecular function, GO:0004559)
- MAN2B1: enables, ISS

alpha1-adrenergic receptor activity (molecular function, GO:0004937)
- ADRA1A: enables, ISS

alpha2-adrenergic receptor activity (molecular function, GO:0004938)
- ADRA2A: enables, ISS
- ADRA2C (Alpha-2C adrenergic receptor): enables, ISS

aminopeptidase activity (molecular function, GO:0004177)
- LTA4H (Leukotriene A-4 hydrolase): enables, ISS

amyloid-beta binding (molecular function, GO:0001540)
- TGFB2: enables, ISS

angiotensin type I receptor activity (molecular function, GO:0001596)
- AGTR1: enables, ISS

antigen binding (molecular function, GO:0003823)
- C3: enables, ISS
- C4: enables, ISS

antiporter activity (molecular function, GO:0015297)
- CLCN3: enables, ISS

arachidonate-CoA ligase activity (molecular function, GO:0047676)
- ACSL1: enables, ISS

aralkylamine N-acetyltransferase activity (molecular function, GO:0004059)
- AANAT: enables, ISS

aspartic-type endopeptidase activity (molecular function, GO:0004190)
- CTSE: enables, ISS
- BACE1: enables, ISS

beta-adrenergic receptor activity (molecular function, GO:0004939)
- ADRB3: enables, ISS

beta-galactosidase activity (molecular function, GO:0004565)
- Gba3: enables, ISS

beta-glucosidase activity (molecular function, GO:0008422)
- Gba3: enables, ISS

beta2-adrenergic receptor activity (molecular function, GO:0004941)
- Adrb2: enables, ISS

beta3-adrenergic receptor activity (molecular function, GO:0015052)
- ADRB3: enables, ISS

bicarbonate transmembrane transporter activity (molecular function, GO:0015106)
- CFTR: enables, ISS

bile acid binding (molecular function, GO:0032052)
- PLA2G1B: enables, ISS

bubble DNA binding (molecular function, GO:0000405)
- H0WAS6: enables, ISS

cGMP binding (molecular function, GO:0030553)
- PDE11A: enables, ISS
- PDE2A: enables, ISS

calcium channel activity (molecular function, GO:0005262)
- Trpv1: enables, IDA PMID:12243775

calcium ion binding (molecular function, GO:0005509)
- F9: enables, ISS
- PVALB (Parvalbumin alpha): enables, ISS
- TNNC1 (Troponin C, slow skeletal and cardiac muscles): enables, ISS
- PNLIPRP2: enables, IDA PMID:8939760; enables, ISS
- PPP3CB: enables, ISS
- SLC8A1: enables, ISS
- OC90: enables, ISS

calcium ion transmembrane transporter activity (molecular function, GO:0015085)
- HRH1: enables, IDA PMID:10998353

calcium:sodium antiporter activity (molecular function, GO:0005432)
- SLC8A1: enables, ISS

calmodulin binding (molecular function, GO:0005516)
- MIP: enables, ISS
- Trpv1: enables, ISS
- PPP3CB: enables, ISS

carboxylesterase activity (molecular function, GO:0106435)
- ALDH2: enables, ISS

cell adhesion mediator activity (molecular function, GO:0098631)
- MIP: enables, ISS

ceramide-1-phosphate phosphatase activity (molecular function, GO:0106235)
- PLPP1: enables, ISS

channel activity (molecular function, GO:0015267)
- BAX: enables, ISS

chloride channel activity (molecular function, GO:0005254)
- CFTR: enables, ISS
- Slc26a11: enables, ISS

chloride channel inhibitor activity (molecular function, GO:0019869)
- CFTR: enables, ISS

chloride transmembrane transporter activity (molecular function, GO:0015108)
- CFTR: enables, ISS

chloride:bicarbonate antiporter activity (molecular function, GO:0140900)
- SLC4A2: enables, ISS
- Slc26a11: enables, IDA PMID:21593449; enables, ISS

cholestenol delta-isomerase activity (molecular function, GO:0047750)
- EBP: enables, ISS

cholesterol binding (molecular function, GO:0015485)
- APOD: enables, ISS

cholesterol-5,6-oxide hydrolase activity (molecular function, GO:0033963)
- EBP: enables, ISS

choline transmembrane transporter activity (molecular function, GO:0015220)
- SLC44A2: enables, ISS

chromatin DNA binding (molecular function, GO:0031490)
- PPARGC1A: enables, ISS

cis-regulatory region sequence-specific DNA binding (molecular function, GO:0000987)
- HMGB2: enables, ISS

collagen binding (molecular function, GO:0005518)
- COCH: enables, ISS

complement component C3a receptor activity (molecular function, GO:0004876)
- C3AR1: enables, IDA PMID:9743361

complement component C5a receptor activity (molecular function, GO:0004878)
- C5AR1: enables, ISS

copper ion binding (molecular function, GO:0005507)
- TP53: enables, ISS
- IL1A: enables, ISS
- SOD1: enables, ISS

coreceptor activity (molecular function, GO:0015026)
- RAMP2: enables, ISS
- ITGB6: enables, ISS

creatine kinase activity (molecular function, GO:0004111)
- CKM: enables, ISS

cysteine-type endopeptidase inhibitor activity involved in apoptotic process (molecular function, GO:0043027)
- GAS6: enables, ISS

cytokine activity (molecular function, GO:0005125)
- CSF2: enables, ISS

dehydroascorbic acid transmembrane transporter activity (molecular function, GO:0033300)
- Q8VHR7: enables, ISS

delayed rectifier potassium channel activity (molecular function, GO:0005251)
- KCNE1: enables, ISS
- KCNQ1: enables, ISS

delta(3)-delta(2)-enoyl-CoA isomerase activity (molecular function, GO:0004165)
- EHHADH: enables, ISS

diacylglycerol diphosphate phosphatase activity (molecular function, GO:0000810)
- PLPP1: enables, ISS

digestive hormone activity (molecular function, GO:0046659)
- SCT: enables, ISS

double-stranded DNA binding (molecular function, GO:0003690)
- HMGB2: enables, ISS

dynorphin receptor activity (molecular function, GO:0038048)
- OPRK1: enables, ISS

endopeptidase activity (molecular function, GO:0004175)
- F9: enables, ISS
- BACE1: enables, ISS

enoyl-CoA hydratase activity (molecular function, GO:0004300)
- EHHADH: enables, ISS

enzyme binding (molecular function, GO:0019899)
- PPP3CB: enables, ISS
- EIF4E: enables, ISS

enzyme inhibitor activity (molecular function, GO:0004857)
- PDE6G: enables, ISS

epoxide hydrolase activity (molecular function, GO:0004301)
- LTA4H: enables, ISS

estrogen 16-alpha-hydroxylase activity (molecular function, GO:0101020)
- CYP1A2: enables, ISS
- CYP1A1: enables, ISS

estrogen 2-hydroxylase activity (molecular function, GO:0101021)
- CYP1A2: enables, ISS
- CYP1A1: enables, ISS

estrone sulfotransferase activity (molecular function, GO:0004304)
- SULT1E1: enables, EXP PMID:7980593

ethanolamine transmembrane transporter activity (molecular function, GO:0034228)
- SLC44A2: enables, ISS

eukaryotic initiation factor 4G binding (molecular function, GO:0031370)
- EIF4E: enables, ISS

excitatory extracellular ligand-gated monoatomic ion channel activity (molecular function, GO:0005231)
- Trpv1: enables, ISS

extracellular ligand-gated monoatomic ion channel activity (molecular function, GO:0005230)
- Trpv1: enables, ISS

extracellularly ATP-gated monoatomic cation channel activity (molecular function, GO:0004931)
- P2RX2: enables, ISS

fatty acid amide hydrolase activity (molecular function, GO:0017064)
- NAAA: enables, ISS

flavin adenine dinucleotide binding (molecular function, GO:0050660)
- AOX1: enables, ISS
- AOX2: enables, ISS
- AOX4: enables, ISS

flavin-dependent sulfhydryl oxidase activity (molecular function, GO:0016971)
- QSOX1: enables, ISS

follicle-stimulating hormone activity (molecular function, GO:0016913)
- CGA: enables, ISS
- FSHB: enables, ISS

follicle-stimulating hormone receptor activity (molecular function, GO:0004963)
- FSHR: enables, ISS

four-way junction DNA binding (molecular function, GO:0000400)
- H0WAS6: enables, ISS
- HMGB2: enables, ISS

galactolipase activity (molecular function, GO:0047714)
- PNLIPRP2: enables, IDA PMID:20083229; enables, EXP PMID:8939760; enables, ISS

galactosylceramidase activity (molecular function, GO:0004336)
- Gba3: enables, ISS

glucosylceramidase activity (molecular function, GO:0004348)
- Gba3: enables, ISS

glutathione transferase activity (molecular function, GO:0004364)
- P81706 (Glutathione S-transferase A): enables, ISS
- GSTM1 (Glutathione S-transferase B): enables, ISS

glyceraldehyde-3-phosphate dehydrogenase (NAD+) (phosphorylating) activity (molecular function, GO:0004365)
- GAPDH: enables, ISS

glycerophospholipase activity (molecular function, GO:0004620)
- PNLIPRP2: enables, IDA PMID:8939760; enables, ISS

glycerophospholipid phospholipase A1 activity (molecular function, GO:0008970)
- LPL: enables, ISS

glycine oxidase activity (molecular function, GO:0043799)
- DAO: enables, ISS

glycosylceramidase activity (molecular function, GO:0017042)
- Gba3: enables, ISS

guanyl-nucleotide exchange factor activity (molecular function, GO:0005085)
- ARHGEF15: enables, ISS

guanylate cyclase activity (molecular function, GO:0004383)
- GUCY2C: enables, ISS

heme binding (molecular function, GO:0020037)
- CYP17A1: enables, ISS
- CYP1A2: enables, ISS
- O70160: enables, ISS
- PTGS2: enables, ISS

heparan sulfate proteoglycan binding (molecular function, GO:0043395)
- LPL: enables, ISS
- APOE: enables, ISS

heparin binding (molecular function, GO:0008201)
- LPL: enables, ISS
- APOE: enables, ISS
- CXCL8 (Interleukin-8): enables, ISS

high voltage-gated calcium channel activity (molecular function, GO:0008331)
- CACNA1C: enables, ISS

histamine N-methyltransferase activity (molecular function, GO:0046539)
- HNMT: enables, ISS

histamine receptor activity (molecular function, GO:0004969)
- HRH1: enables, IDA PMID:10493819

hormone activity (molecular function, GO:0005179)
- SCT: enables, ISS
- IAPP: enables, ISS

hypotaurine monooxygenase activity (molecular function, GO:0047822)
- FMO3: enables, ISS

identical protein binding (molecular function, GO:0042802)
- SLC6A4: enables, ISS
- OPN1MW: enables, ISS
- APOE: enables, ISS
- KCNK1: enables, ISS

insulin-like growth factor binding (molecular function, GO:0005520)
- IGF1R: enables, ISS

insulin-like growth factor receptor binding (molecular function, GO:0005159)
- IGF1: enables, ISS

integrin binding (molecular function, GO:0005178)
- SLC6A4: enables, ISS
- IGF2: enables, ISS
- FGF2: enables, ISS
- IL1B: enables, ISS
- ILK: enables, ISS

intracellularly ATP-gated chloride channel activity (molecular function, GO:0005260)
- CFTR: enables, ISS

intracellularly gated calcium channel activity (molecular function, GO:0015278)
- Trpv1: enables, ISS

intramolecular oxidoreductase activity, transposing C=C bonds (molecular function, GO:0016863)
- EHHADH: enables, ISS

inward rectifier potassium channel activity (molecular function, GO:0005242)
- KCNJ13: enables, ISS
- KCNJ2: enables, IDA PMID:8534918; enables, ISS

iron ion binding (molecular function, GO:0005506)
- AOX1: enables, ISS
- AOX2: enables, ISS
- AOX4: enables, ISS

leukotriene B4 12-hydroxy dehydrogenase activity (molecular function, GO:0097257)
- Ptgr1: enables, IDA PMID:11733004

leukotriene-A4 hydrolase activity (molecular function, GO:0004463)
- LTA4H: enables, ISS

leukotriene-C4 synthase activity (molecular function, GO:0004464)
- LTC4S: enables, ISS

ligand-gated channel activity (molecular function, GO:0022834)
- KCNK1: enables, ISS

ligand-gated sodium channel activity (molecular function, GO:0015280)
- SCNN1A: contributes to, ISS

lipid binding (molecular function, GO:0008289)
- BAX: enables, ISS
- PPARA (Peroxisome proliferator-activated receptor alpha): enables, ISS

lipoprotein lipase activity (molecular function, GO:0004465)
- LPL: enables, ISS

lipoprotein particle binding (molecular function, GO:0071813)
- LPL: enables, ISS

long-chain (3S)-3-hydroxyacyl-CoA dehydrogenase (NAD+) activity (molecular function, GO:0016509)
- EHHADH: enables, ISS

long-chain fatty acid-CoA ligase activity (molecular function, GO:0004467)
- ACSL1: enables, ISS

low-density lipoprotein particle receptor binding (molecular function, GO:0050750)
- APOE: enables, ISS

lysophosphatidic acid phosphatase activity (molecular function, GO:0052642)
- PLPP1: enables, ISS
- ACP3: enables, ISS

mRNA 3'-UTR binding (molecular function, GO:0003730)
- CRYZ: enables, ISS

magnesium ion binding (molecular function, GO:0000287)
- GNAI1: enables, ISS
- ILK: enables, ISS

manganese ion binding (molecular function, GO:0030145)
- SOD2 (Superoxide dismutase [Mn], mitochondrial): enables, ISS

metallodipeptidase activity (molecular function, GO:0070573)
- DPEP1: enables, ISS

metalloendopeptidase inhibitor activity (molecular function, GO:0008191)
- NGF: enables, ISS

microtubule binding (molecular function, GO:0008017)
- CRIPT: enables, ISS
- GAPDH: enables, ISS

modified amino acid binding (molecular function, GO:0072341)
- DPEP1: enables, ISS

molecular condensate scaffold activity (molecular function, GO:0140693)
- TP53: enables, ISS

molybdopterin cofactor binding (molecular function, GO:0043546)
- AOX1: enables, ISS
- AOX2: enables, ISS
- AOX4: enables, ISS

monoacylglycerol lipase activity (molecular function, GO:0047372)
- PNLIPRP2: enables, ISS

monoamine oxidase activity (molecular function, GO:0097621)
- MAOB: enables, ISS

monoatomic cation channel activity (molecular function, GO:0005261)
- SLC6A4: enables, ISS

monooxygenase activity (molecular function, GO:0004497)
- FMO5: enables, ISS

morphine receptor activity (molecular function, GO:0038047)
- OPRM1: enables, ISS

neuropeptide hormone activity (molecular function, GO:0005184)
- VIP (VIP peptides): enables, ISS

neurotransmitter receptor activity (molecular function, GO:0030594)
- P2RY1: enables, IMP PMID:18048695

nitric-oxide synthase activity (molecular function, GO:0004517)
- NOS3 (Nitric oxide synthase 3): enables, ISS
- NOS2 (Nitric oxide synthase, inducible): enables, ISS

nitric-oxide synthase binding (molecular function, GO:0050998)
- NOS1AP: enables, IPI with UniProtKB:H0VEY0 (occurs in regular ventricular cardiac myocyte) PMID:18337493

nitric-oxide synthase regulator activity (molecular function, GO:0030235)
- NOS1AP: enables, IMP (occurs in regular ventricular cardiac myocyte) PMID:18337493

nociceptin receptor activity (molecular function, GO:0001626)
- OPRL1: enables, ISS

non-sequence-specific DNA binding, bending (molecular function, GO:0044378)
- H0WAS6: enables, ISS
- HMGB2: enables, ISS

norepinephrine binding (molecular function, GO:0051380)
- ADRB3: contributes to, ISS
- Adrb2: enables, ISS

nuclear receptor activity (molecular function, GO:0004879)
- PPARA: enables, ISS
- NR3C1: enables, ISS

nucleotidyltransferase activity (molecular function, GO:0016779)
- PAPSS1: enables, ISS
- Q9JK86 (Adenosine 5'-phosphosulfate kinase/ATP sulfurylase 2): enables, ISS

outward rectifier potassium channel activity (molecular function, GO:0015271)
- KCNK9: enables, ISS
- KCNK2: enables, ISS
- KCNQ1: enables, ISS

oxidoreductase activity, acting on CH or CH2 groups, oxygen as acceptor (molecular function, GO:0016727)
- AOX1: enables, IDA PMID:7786031

oxidoreductase activity, acting on paired donors, with incorporation or reduction of molecular oxygen, reduced flavin or flavoprotein as one donor, and incorporation of one atom of oxygen (molecular function, GO:0016712)
- CYP1A2: enables, ISS
- CYP1A1: enables, ISS

oxidoreductase activity, acting on the CH-OH group of donors, NAD or NADP as acceptor (molecular function, GO:0016616)
- HPGD: enables, ISS

oxytocin receptor activity (molecular function, GO:0004990)
- OXTR: enables, ISS

peptidyl-cysteine S-nitrosylase activity (molecular function, GO:0035605)
- GAPDH: enables, ISS

peptidyl-prolyl cis-trans isomerase activity (molecular function, GO:0003755)
- PPIB: enables, ISS

peroxisome signal sequence receptor activity (molecular function, GO:0000268)
- PEX5: enables, ISS

phenylacetaldehyde dehydrogenase (NAD+) activity (molecular function, GO:0008957)
- ALDH2: enables, IDA (occurs in mitochondrion) PMID:15569272

phosphatase activator activity (molecular function, GO:0019211)
- BMP2: enables, ISS

phosphatase activity (molecular function, GO:0016791)
- ACP3: enables, ISS

phosphatidate phosphatase activity (molecular function, GO:0008195)
- PLPP1: enables, IDA PMID:18215144; enables, ISS

phosphatidylcholine lysophospholipase A1 activity (molecular function, GO:0004622)
- PLB1: enables, ISS

phosphatidylinositol binding (molecular function, GO:0035091)
- Trpv1: enables, ISS

phosphatidylinositol-4,5-bisphosphate binding (molecular function, GO:0005546)
- KCNJ2: enables, ISS
- KCNQ1: enables, ISS

phosphatidylinositol-4,5-bisphosphate phospholipase C activity (molecular function, GO:0004435)
- PLCB1 (1-phosphatidylinositol 4,5-bisphosphate phosphodiesterase): enables, ISS

phosphatidylserine binding (molecular function, GO:0001786)
- GAS6: enables, ISS

phytanate-CoA ligase activity (molecular function, GO:0050197)
- ACSL1: enables, ISS

potassium channel activity (molecular function, GO:0005267)
- KCNK1: enables, ISS

potassium channel regulator activity (molecular function, GO:0015459)
- KCNE1: enables, ISS
- Kcne2: enables, ISS

potassium ion leak channel activity (molecular function, GO:0022841)
- KCNK2: enables, ISS
- KCNK1: enables, ISS

primary methylamine oxidase activity (molecular function, GO:0008131)
- MAOB: enables, IDA (has input 2-phenylethanaminium; has output phenylacetaldehyde; occurs in mitochondrion) PMID:15569272; enables, ISS

pristanate-CoA ligase activity (molecular function, GO:0070251)
- ACSL1: enables, ISS

promoter-specific chromatin binding (molecular function, GO:1990841)
- TP53: enables, ISS

prostaglandin E receptor activity (molecular function, GO:0004957)
- PTGER4 (Prostaglandin E2 receptor EP4 subtype): enables, ISS
- HPGD: enables, ISS

prostaglandin-endoperoxide synthase activity (molecular function, GO:0004666)
- PTGS2: enables, ISS

Organism: Cavia porcellus
